vesicle membrane
Bos taurus, Gene Ontology annotations

The lipid bilayer surrounding any membrane-bounded vesicle in the cell.

Identifier: GO:0012506
Parent terms: is a organelle membrane; part of vesicle
Child terms with annotated genes: cytoplasmic vesicle membrane (711)
Aspect: cellular component
Further genes annotated only to more specific terms: 698
Evidence codes: IBA biological aspect of ancestor; IEA electronic annotation; ISS sequence or structural similarity; NAS non-traceable author statement

Genes annotated directly (2):
- ACTN1 (actinin alpha 1): located in, NAS PMID:153745
- ACP3 (acid phosphatase 3): located in, ISS (part of growth cone; part of spinal cord; part of sensory neuron of dorsal root ganglion; part of pain receptor cell)

Genes annotated directly: located in, IEA (13):
ATP13A3, ASPSCR1, ATP13A2, CLCN3, RAB21, GRB2, SLC2A4, WAS, GIPC1, TRAF2, MYO6, SLC30A4, DGKQ

Genes annotated directly: is active in, IBA (11):
- ANXA1 (annexin A1)
- ANXA10 (annexin A10)
- ANXA11 (annexin A11)
- ANXA2 (annexin A2)
- ANXA3 (annexin A3)
- ANXA4 (annexin A4)
- ANXA5 (annexin A5)
- ANXA6 (annexin A6)
- ANXA7 (annexin A7)
- ANXA8L1 (annexin A8-like 1)
- ANXA9 (annexin A9)
